# diacylglyceride transfer activity

Organism: Rattus norvegicus
Source: Gene Ontology annotations
Aspect: molecular function
Evidence codes: IEA electronic annotation; ISO sequence orthology

Directly binding to diacylglyceride and delivering it either to an acceptor molecule or to a specific location.

Genes annotated directly (1):
- Pltp (phospholipid transfer protein): enables, IEA; ISO

Identifier: GO:0140337
Synonyms: diacylglyceride carrier activity
Parent terms: is a lipid transfer activity
